PD182905
Homo sapiens, Probes & Drugs

Targets (16):
- GABRG1 (gamma-aminobutyric acid type A receptor subunit gamma1): biochemical pActivity 7.46
- GABRG2 (gamma-aminobutyric acid type A receptor subunit gamma2): biochemical pActivity 7.46
- GABRB1 (gamma-aminobutyric acid type A receptor subunit beta1): biochemical pActivity 7.46
- GABRA6 (gamma-aminobutyric acid type A receptor subunit alpha6): biochemical pActivity 7.46
- GABRA2 (gamma-aminobutyric acid type A receptor subunit alpha2): biochemical pActivity 7.46
- GABRA1 (gamma-aminobutyric acid type A receptor subunit alpha1): biochemical pActivity 7.46
- GABRB3 (gamma-aminobutyric acid type A receptor subunit beta3): biochemical pActivity 7.46
- GABRA3 (gamma-aminobutyric acid type A receptor subunit alpha3): biochemical pActivity 7.46
- GABRE (gamma-aminobutyric acid type A receptor subunit epsilon): biochemical pActivity 7.46
- GABRA5 (gamma-aminobutyric acid type A receptor subunit alpha5): biochemical pActivity 7.46
- GABRG3 (gamma-aminobutyric acid type A receptor subunit gamma3): biochemical pActivity 7.46
- GABRB2 (gamma-aminobutyric acid type A receptor subunit beta2): biochemical pActivity 7.46
- GABRA4 (gamma-aminobutyric acid type A receptor subunit alpha4): biochemical pActivity 7.46
- GABRD (gamma-aminobutyric acid type A receptor subunit delta): biochemical pActivity 7.46
- GABRQ (gamma-aminobutyric acid type A receptor subunit theta): biochemical pActivity 7.46
- GABRP (gamma-aminobutyric acid type A receptor subunit pi): biochemical pActivity 7.46
